ventricular septum development (GO:0003281)
Mus musculus, miEAA, GO Annotations indirect mature

microRNAs (80):
- mmu-let-7b-5p
- mmu-let-7c-5p
- mmu-miR-1192
- mmu-miR-124-3p
- mmu-miR-136-5p
- mmu-miR-140-5p
- mmu-miR-142a-5p
- mmu-miR-144-3p
- mmu-miR-145b
- mmu-miR-146a-5p
- mmu-miR-148a-3p
- mmu-miR-148b-3p
- mmu-miR-149-5p
- mmu-miR-150-5p
- mmu-miR-152-3p
- mmu-miR-154-5p
- mmu-miR-15a-5p
- mmu-miR-16-1-3p
- mmu-miR-16-5p
- mmu-miR-17-5p
- mmu-miR-181a-5p
- mmu-miR-181b-5p
- mmu-miR-181c-5p
- mmu-miR-181d-5p
- mmu-miR-1894-5p
- mmu-miR-19b-3p
- mmu-miR-1a-3p
- mmu-miR-200b-3p
- mmu-miR-218-5p
- mmu-miR-223-3p
- mmu-miR-23b-3p
- mmu-miR-26a-5p
- mmu-miR-297a-5p
- mmu-miR-301b-3p
- mmu-miR-3065-5p
- mmu-miR-30a-5p
- mmu-miR-30c-5p
- mmu-miR-30e-5p
- mmu-miR-324-3p
- mmu-miR-326-3p
- mmu-miR-329-3p
- mmu-miR-330-5p
- mmu-miR-340-5p
- mmu-miR-344d-3p
- mmu-miR-344e-3p
- mmu-miR-3473c
- mmu-miR-34b-3p
- mmu-miR-34b-5p
- mmu-miR-362-3p
- mmu-miR-369-3p
- mmu-miR-374b-5p
- mmu-miR-377-3p
- mmu-miR-3971
- mmu-miR-410-3p
- mmu-miR-425-5p
- mmu-miR-466d-5p
- mmu-miR-466f-3p
- mmu-miR-466h-5p
- mmu-miR-466i-3p
- mmu-miR-466i-5p
- mmu-miR-466j
- mmu-miR-466k
- mmu-miR-466l-5p
- mmu-miR-466m-5p
- mmu-miR-466n-5p
- mmu-miR-466q
- mmu-miR-467f
- mmu-miR-495-3p
- mmu-miR-503-3p
- mmu-miR-541-5p
- mmu-miR-543-3p
- mmu-miR-654-3p
- mmu-miR-669c-3p
- mmu-miR-669m-5p
- mmu-miR-672-3p
- mmu-miR-7212-3p
- mmu-miR-760-5p
- mmu-miR-7b-5p
- mmu-miR-8118
- mmu-miR-9-5p
